# cell junction

Organism: Macaca mulatta
Source: Gene Ontology annotations
Aspect: cellular component
Further genes annotated only to more specific terms: 1579
Evidence codes: IBA biological aspect of ancestor; IEA electronic annotation

A cellular component that forms a specialized region of connection between two or more cells, or between a cell and the extracellular matrix, or between two membrane-bound components of a cell, such as flagella.

Genes annotated directly (2):
- CLDN1 (claudin 1): part of, IEA
- FER (FER tyrosine kinase): colocalizes with, IEA

Genes annotated directly: located in, IEA (142):
- CDH6 (cadherin 6)
- PLEKHG6 (pleckstrin homology and RhoGEF domain containing G6)
- F6Z8S4
- SLIT3 (slit guidance ligand 3)
- POPDC1 (popeye domain cAMP effector 1)
- HMCN2 (hemicentin 2)
- CDH17 (cadherin 17)
- CHRM1 (cholinergic receptor muscarinic 1)
- DSG2 (desmoglein 2)
- CHRNB4 (cholinergic receptor nicotinic beta 4 subunit)
- SLC9A2 (solute carrier family 9 member A2)
- ERBIN (erbb2 interacting protein)
- DLG1 (discs large MAGUK scaffold protein 1)
- MICALL1 (MICAL like 1)
- CPNE3 (copine 3)
- CRB3 (crumbs cell polarity complex component 3)
- HMCN1 (hemicentin 1)
- EPB41L3 (erythrocyte membrane protein band 4.1 like 3)
- GJB3 (gap junction protein beta 3)
- CGNL1 (cingulin like 1)
- DTNA (dystrobrevin alpha)
- PAK4 (p21 (RAC1) activated kinase 4)
- MAGI3 (membrane associated guanylate kinase, WW and PDZ domain containing 3)
- P2RX4 (purinergic receptor P2X 4)
- LRRC7 (leucine rich repeat containing 7)
- MARVELD2 (MARVEL domain containing 2)
- ADGRB1 (adhesion G protein-coupled receptor B1)
- CDH1 (cadherin 1)
- PATJ (PATJ crumbs cell polarity complex component)
- BMPR2 (bone morphogenetic protein receptor type 2)
- CDC42SE1 (CDC42 small effector 1)
- XIRP2 (xin actin binding repeat containing 2)
- F11R (F11 receptor)
- OCLN (occludin)
- CHRM2 (cholinergic receptor muscarinic 2)
- PLEKHA7 (pleckstrin homology domain containing A7)
- STRN (striatin)
- CTNND2 (catenin delta 2)
- EPHA2 (EPH receptor A2)
- HYCC2 (hyccin PI4KA lipid kinase complex subunit 2)
- CLDN3 (claudin 3)
- PALLD (palladin, cytoskeletal associated protein)
- EPB41L2 (erythrocyte membrane protein band 4.1 like 2)
- CTNNB1 (catenin beta 1)
- GJA1 (gap junction protein alpha 1)
- KCNA1 (potassium voltage-gated channel subfamily A member 1)
- CASK (calcium/calmodulin dependent serine protein kinase)
- SLC16A1 (solute carrier family 16 member 1)
- LNX1 (ligand of numb-protein X 1)
- ABCA7 (ATP binding cassette subfamily A member 7)
- DPEP1 (dipeptidase 1)
- PARD3B (par-3 family cell polarity regulator beta)
- GJB6 (gap junction protein beta 6)
- TIAM1 (TIAM Rac1 associated GEF 1)
- TBC1D2 (TBC1 domain family member 2)
- RGS19 (regulator of G protein signaling 19)
- IQGAP1 (IQ motif containing GTPase activating protein 1)
- PDPN (podoplanin)
- SRC (SRC proto-oncogene, non-receptor tyrosine kinase)
- LIMK1 (LIM domain kinase 1)
- FBLIM1 (filamin binding LIM protein 1)
- C14H11orf52 (chromosome 14 C11orf52 homolog)
- DSP (desmoplakin)
- PARD3 (par-3 family cell polarity regulator)
- NLGN3 (neuroligin 3)
- CDH2 (cadherin 2)
- FERMT2 (FERM domain containing kindlin 2)
- ATP23 (ATP23 metallopeptidase and ATP synthase assembly factor homolog)
- TJP2 (tight junction protein 2)
- PTPRJ (protein tyrosine phosphatase receptor type J)
- PTPRK (protein tyrosine phosphatase receptor type K)
- TENM2 (teneurin transmembrane protein 2)
- ADD1 (adducin 1)
- PKP3 (plakophilin 3)
- PALS1 (protein associated with LIN7 1, MAGUK p55 family member)
- AFDN (afadin, adherens junction formation factor)
- PKP4 (plakophilin 4)
- EGFR (epidermal growth factor receptor)
- GJB4 (gap junction protein beta 4)
- MAGI1 (membrane associated guanylate kinase, WW and PDZ domain containing 1)
- DLG2 (discs large MAGUK scaffold protein 2)
- PCDH1 (protocadherin 1)
- MLKL (mixed lineage kinase domain like pseudokinase)
- CRB2 (crumbs cell polarity complex component 2)
- A0A1D5QGH4
- PARD6A (par-6 family cell polarity regulator alpha)
- LPP (LIM domain containing preferred translocation partner in lipoma)
- JUP (junction plakoglobin)
- JCAD (junctional cadherin 5 associated)
- DSG3 (desmoglein 3)
- DSC2 (desmocollin 2)
- TP53BP2 (tumor protein p53 binding protein 2)
- CDH5 (cadherin 5)
- RAP1A (RAP1A, member of RAS oncogene family)
- DLG5 (discs large MAGUK scaffold protein 5)
- ITGA5 (integrin subunit alpha 5)
- MPP7 (MAGUK p55 scaffold protein 7)
- CHRM4 (cholinergic receptor muscarinic 4)
- CCDC88C (coiled-coil domain containing 88C)
- CLDN7 (claudin 7)
- DSC3 (desmocollin 3)
- CLDN11 (claudin 11)
- CDH3 (cadherin 3)
- NHS (NHS actin remodeling regulator)
- AMOT (angiomotin)
- WDR1 (WD repeat domain 1)
- SLCO4A1 (solute carrier organic anion transporter family member 4A1)
- NHSL3 (NHS like 3)
- SMAGP (small cell adhesion glycoprotein)
- PKP2 (plakophilin 2)
- LSR (lipolysis stimulated lipoprotein receptor)
- CLMP (CXADR like membrane protein)
- AGER (advanced glycosylation end-product specific receptor)
- AQP4 (aquaporin 4)
- TJP3 (tight junction protein 3)
- MFAP3L (microfibril associated protein 3 like)
- SLC7A2 (solute carrier family 7 member 2)
- DLG4 (discs large MAGUK scaffold protein 4)
- APC (APC regulator of WNT signaling pathway)
- TJP1 (tight junction protein 1)
- FERMT1 (FERM domain containing kindlin 1)
- AMDHD2 (amidohydrolase domain containing 2)
- IRF2 (interferon regulatory factor 2)
- KDR (kinase insert domain receptor)
- VASP (vasodilator stimulated phosphoprotein)
- ABCC1 (ATP binding cassette subfamily C member 1)
- CTNNA1 (catenin alpha 1)
- BBLN (bublin coiled coil protein)
- PTK2B (protein tyrosine kinase 2 beta)
- CLDN19 (claudin 19)
- CXADR (CXADR Ig-like cell adhesion molecule)
- NEU1 (neuraminidase 1)
- GID8 (GID complex subunit 8 homolog)
- A0A5F7ZUN3
- MYO7A (myosin VIIA)
- ARVCF (ARVCF delta catenin family member)
- PCDH7 (protocadherin 7)
- CCDC85C (coiled-coil domain containing 85C)
- DSG1 (desmoglein 1)
- SLC2A12 (solute carrier family 2 member 12)
- ITGB4 (integrin subunit beta 4)
- CHRM3 (cholinergic receptor muscarinic 3)

Genes annotated directly: is active in, IBA | located in, IEA (5):
- PTPRR (protein tyrosine phosphatase receptor type R)
- P2RX6 (purinergic receptor P2X 6)
- KDF1 (keratinocyte differentiation factor 1)
- SPTB (spectrin beta, erythrocytic)
- ACTN4 (actinin alpha 4)

Genes annotated directly: located in, IEA | is active in, IBA (5):
- ACTN1 (actinin alpha 1)
- SPTBN2 (spectrin beta, non-erythrocytic 2)
- SPTBN1 (spectrin beta, non-erythrocytic 1)
- ARHGAP21 (Rho GTPase activating protein 21)
- ACTN3 (actinin alpha 3)

Genes annotated directly: is active in, IBA (15):
- ACTN2 (actinin alpha 2)
- CNTN3 (contactin 3)
- CNTN4 (contactin 4)
- CNTN6 (contactin 6)
- IGSF21 (immunoglobin superfamily member 21)
- IGSF9B (immunoglobulin superfamily member 9B)
- MXRA5 (matrix remodeling associated 5)
- NCAM2 (neural cell adhesion molecule 2)
- PTPN5 (protein tyrosine phosphatase non-receptor type 5)
- SCHIP1 (schwannomin interacting protein 1)
- SPTA1 (spectrin alpha, erythrocytic 1)
- SPTAN1 (spectrin alpha, non-erythrocytic 1)
- SPTBN5 (spectrin beta, non-erythrocytic 5)
- TMIGD1 (transmembrane and immunoglobulin domain containing 1)
- TMIGD2 (transmembrane and immunoglobulin domain containing 2)

Identifier: GO:0030054
Parent terms: is a cellular anatomical structure
Child terms with annotated genes: synapse (1238); anchoring junction (570)
